# Raynaud disease

Organism: Rattus norvegicus
Source: Rat Genome Database disease ontology annotations
Evidence codes: ISO sequence orthology

A peripheral vascular disease that is characterized by bilateral Raynaud phenomenon, the abrupt onset of digital paleness or cyanosis in response to cold exposure or stress.

Genes annotated directly (9):
- Cat (catalase): treatment, ISO PMID:17401513
- Col4a1 (collagen type IV alpha 1 chain): ISO from ClinVar PMID:25741868
- Ctss (cathepsin S): ISO PMID:32515028
- Gstm1 (glutathione S-transferase mu 1): ISO from CTD PMID:16977343
- Gstt1 (glutathione S-transferase theta 1): ISO from CTD PMID:16977343
- Hnrnpk (heterogeneous nuclear ribonucleoprotein K): ISO PMID:25172934
- Parn (poly(A)-specific ribonuclease): ISO from ClinVar PMID:17576681
- Rnaseh2a (ribonuclease H2, subunit A): ISO from ClinVar PMID:17846997
- Zfp292 (zinc finger protein 292): ISO from ClinVar

Further genes annotated to more specific terms (3):
Lbr, Cenpc, Fbn1

Identifier: DOID:10300
Synonyms: hereditary cold fingers; Raynaud's disease; Raynaud's syndrome; Raynaud phenomenon; Raynauds disease
Parent terms: is a peripheral vascular disease
Child terms with annotated genes: CREST syndrome (2); Reynolds Syndrome (1); Hereditary Angiopathy with Nephropathy, Aneurysms, and Muscle Cramps (1)
